Cell type: Immune cells, Trachea
Species: Mus musculus
Database: singleCellBase
Papers: Single-cell transcriptomics of 20 Mouse organs creates a Tabula Muris
Tissue: Trachea

Markers, PMID 30283141 (1):
Ptprc
